Organism: Caenorhabditis elegans
Source: TargetScan Worm 6.2
Method: predicted from conserved seed matches in 3' UTRs; 8mer sites are usually the strongest, then 7mer-m8 and 7mer-A1

Predicted targets with a conserved site (299):
F35G2.1, ehs-1, rsf-1, R07E5.7, lin-11, R10D12.1, cca-1, mct-6, flp-18, W04G3.5, adsl-1, pitr-1, C17G10.7, prmn-1, C37A5.11, nex-1, pqn-18, mct-3, pdi-2, cex-1, psd-1, alh-8, gakh-1, vha-13, ipla-1,
mab-10, sel-5, hlh-1, C14H10.2, let-60, ZK512.11, mtm-6, gck-1, xpo-3, olrn-1, suds-3, mlp-1, pat-12, slc-25A51, dre-1, M60.7, unc-57, ldb-1, K11H3.5, golg-2, wapl-1, calponin, F47B7.2, pfn-1, saps-1,
odr-3, lim-9, rpia-1, F22F7.7, cyn-7, syd-9, kcc-2, unc-52, lec-3, K05B2.2, C30G4.7, C05E11.3, snpn-1, pph-1, sem-4, Msi3p, lag-1, unc-83, soc-2, max-1, sftd-3, W05B2.2, pop-1, syg-1, ect-2,
T24F1.4, rab-35, gpr-158, ifet-1, vha-11, nipa-1, Y66D12A.24, unc-132, K09G1.1, arx-2, aly-3, anc-1, K09A9.6, prel-1, plc-1, adt-2, lin-39, ZK632.10, tag-275, F54E4.3, cex-2, vav-1, mbl-1, B0001.4, tag-278,
dnj-1, elks-1, panl-3, hexokinase, noca-2, pdzd-8, mca-3, cdh-4, ptrn-1, Y67A10A.7, hrg-13, nmy-1, ubc-6, ipla-7, ttr-59, R12C12.9, ccm-3, inx-11, K10C3.4, F53C11.5, wip-1, catp-6, Calmodulin, sams-4, dnj-8,
utx-1, F18H3.4, gip-2, Y15E3A.4, lelo-2, T14G8.3, dnj-7, F21D12.3, idpc-6, ced-2, clik-2, chat-1, aps-2, unc-11, hrg-9, T25G3.3, kdin-1, ace-3, eva-1, nhr-19, vha-8, vang-1, cox-6B, oga-1, F56C9.10,
gld-2, ced-11, ZC190.4, let-607, sul-1, M02F4.3, dhhc-11, C24B5.4, nrx-1, dhhc-14, swan-2, pkhm-2, dpy-11, rpy-1, drn-1, mig-2, mec-14, T04C9.1, gpc-1, nssp-64, sem-5, R03G5.7, mom-4, tra-2, ceh-48,
gpb-1, Y49G5B.1, smf-1, gldi-2, hmr-1, syx-3, smg-3, phospholipase, ags-3, peptidase, orc-2, moc-5, gpcp-1, seb-3, W05H12.1, hmg-5, fli-1, htrl-1, thk-1, C32F10.8, nssp-24, nol-58, dpy-23, R02F2.1, M176.11,
F16F9.1, Y67D8C.9, hpk-1, F46H5.7, paqr-1, ceh-38, sqv-5, ttc-17, F21F3.7, F07C6.4, rgs-5, rnr-1, K11H12.7, T24C4.5, egl-10, phac-1, B0563.6, Y54G2A.26, F55A11.1, hmg-1.2, rab-3, F55C10.5, uda-1, C05A9.2, egl-19,
peb-1, gon-1, B0379.1, lpl-1, gon-2, F44A2.5, wdr-62, T13C5.2, tbc-12, mrp-7, unk-1, M04B2.7, ppm-1.H, sek-1, fbn-1, arrd-6, ZC477.3, srap-1, unc-26, let-19, cnt-2, gbb-1, kin-29, vpr-1, algn-5,
rabi-1, vha-12, rbc-1, nssp-66, arx-1, F57A8.1, C07A9.12, wrk-1, apa-2, lim-7, ima-3, srh-30, nosr-1, tbc-7, C34D10.1, unc-9, unc-7, cla-1, C27F2.7, ppfr-1, T13H5.1, F54C8.7, Y43E12A.2, haf-3, molo-1,
H12D21.9, twk-18, F32A11.1, ccr-4, K02A2.5, vha-15, gck-2, mfsd-12, unc-89, tag-353, W02B8.1, Y67H2A.10, nhr-31, shc-2, rab-1, mig-38, ref-2, hsp-12.2, clic-1, tpa-1, pak-1, zipt-9, eef-1G, let-2

microRNA family (representative): cel-miR-2221
